Pathway: gefitinib pharmacokinetics pathway
Species: Rattus norvegicus
Database: Rat Genome Database Pathway Ontology annotations
Description: The pathway of processing - absorption, distribution, metabolism or elimination - of gefitinib. Gefitinib is the first selective inhibitor of EGFR whose mutations within the tyrosine kinase domain have been associated with hyperactive epidermal growth factor signaling in non-small cell lung cancers. Genetic variations can result in changes in the availability of the drug.
Identifier: PW:0000870
Parent terms: is a gefitinib drug pathway
Evidence codes: ISO sequence orthology

Genes annotated directly (6):
- Cyp2d4 (cytochrome P450, family 2, subfamily d, polypeptide 4): ISO PMID:19733976
- Cyp3a2 (cytochrome P450, family 3, subfamily a, polypeptide 2): ISO PMID:19733976
- Abcb1a (ATP binding cassette subfamily B member 1A): ISO PMID:19733976
- Cyp3a9 (cytochrome P450, family 3, subfamily a, polypeptide 9): ISO PMID:19733976
- Cyp1a1 (cytochrome P450, family 1, subfamily a, polypeptide 1): ISO PMID:19733976
- Abcg2 (ATP binding cassette subfamily G member 2): ISO PMID:19733976
